GO term: regulation of cell differentiation
Species: Drosophila melanogaster
Database: Gene Ontology annotations
Description: Any process that modulates the frequency, rate or extent of cell differentiation, the process in which relatively unspecialized cells acquire specialized structural and functional features.
Identifier: GO:0045595
Parent terms: is a regulation of developmental process; is a regulation of cellular process
Regulates: regulates cell differentiation
Child terms with annotated genes: regulation of epithelial cell differentiation (3); negative regulation of cell differentiation (96); positive regulation of cell differentiation (126); regulation of fat cell differentiation (1); regulation of hemocyte differentiation (25); regulation of myoblast differentiation (2); regulation of neuron differentiation (88); regulation of glial cell differentiation (2); regulation of pigment cell differentiation (1); regulation of muscle cell differentiation (5); regulation of cell development (174); regulation of cell differentiation involved in tissue homeostasis (2); regulation of hematopoietic progenitor cell differentiation (1); regulation of cardiocyte differentiation (7); regulation of stem cell differentiation (23)
Aspect: biological process
Evidence codes: IEA electronic annotation; IGI genetic interaction; IMP mutant phenotype

Genes annotated directly (6):
- ex (expanded): involved in, IGI with Mer PMID:10683183
- Mer (Merlin): involved in, IGI with ex PMID:10683183
- dpp (decapentaplegic): involved in, IMP PMID:20056890
- N (Notch): involved in, IMP PMID:20056890
- tkv (thickveins): involved in, IMP PMID:20056890
- Mad (Mothers against dpp): involved in, IMP PMID:20056890; IEA

Genes annotated directly: involved in, IEA (4):
Kr, Smox, Smyd5, zfh1

Further genes annotated to more specific terms (267):
G9a, sd, Mical, CG13001, wg, otu, spg, alph, nito, Bre1, bru1, Pten, bnl, heca, nau, mop, Rchy1, mir-996, Dab, sv, brm, C1GalTA, dar1, asrij, zld,
Mbs, MAGE, wts, lbl, Nedd4, usp, CycE, sc, Arf1, mir-285, trol, sty, Hr51, l(1)sc, BRWD3, Seipin, Pdcd4, chn, spi, CSN5, repo, cwo, barc, enok, Abd-B,
EcR, grh, tinc, ush, Dap160, Stat92E, ed, Nup154, Sec23, E(spl)m8-HLH, eya, wor, ago, aop, DCTN1-p150, ana, nerfin-1, Rab1, hpo, Rab19, bsk, btd, smo, egr, Kr-h1,
ci, Sox21a, mask, chm, aurA, Flo2, bam, gbb, yki, insv, Tm2, Rac1, RIOK2, hb, mts, cact, Atg16, lqf, brat, fz, sas, cas, spas, S6kII, He,
Bap60, Ras85D, l(2)gl, Ythdf, Elba2, mir-14, PlexB, babo, tap, unk, Atg7, Dhc64C, kat-60L1, IntS1, ase, E(spl)m7-HLH, spict, CycA, Actbeta, lva, gcm2, erm, chic, Sap47, kibra,
GM130, Fas2, dl, ari-1, mute, Ccn, E(spl)mgamma-HLH, tgo, Fmr1, Ser, Mcm10, Cul1, ctp, eve, pk, Roc1a, osa, nudE, bif, Nct, salm, p53, DnaJ-1, E(spl)mdelta-HLH, neur,
Cdc37, rl, mnb, Src42A, btl, Su(H), Myc, sdk, hry, aPKC, mir-31a, Hsp83, gcm, cher, Nf-YB, heix, wgn, InR, Mkrn1, Alk, HDAC1, CadN, Mlf, CG7512, Mob4,
Rap1, Sox14, Ctr9, Src64B, PDZ-GEF, nub, pAbp, goe, Sec71, Kdm5, lbe, mir-ban, Ntan1, Wnt5, klu, mir-279, sina, dpn, eff, tws, ss, E(spl)m3-HLH, bun, Pi3K92E, Hesr,
Rcc1, Orcokinin, Lis-1, sl, oc, pros, Sar1, lz, Cka, RIOK1, sinah, pnt, SoxN, HDAC3, Antp, IntS8, par-1, dsh, mid, daw, Dlip3, hh, Vang, Csk, spn-F,
lwr, pyr, Rheb, polo, nudC, cdi, omd, trk, grnd, mbt, DAAM, Hey, mir-124, Lrrk, srp, hth, aos, Usp47, mor, Snr1, shot, esg, kn, CG6153, Elba1,
IntS2, stan, slmb, numb, csw, Raf, ttk, orion, E(spl)m5-HLH, E(spl)mbeta-HLH, mir-1, Sidpn, RasGAP1, mir-8, Socs36E, Ama, atl
